# ALDH2

Organism: Homo sapiens
Source: Enrichr library BioPlex 2017
Set type: proteins that physically interact with the named protein or belong to its complex
Resource: http://bioplex.hms.harvard.edu/

Genes (15):
- CALML5 (calmodulin like 5)
- IGHA1 (immunoglobulin heavy constant alpha 1)
- IGKC (immunoglobulin kappa constant)
- IGHG3 (immunoglobulin heavy constant gamma 3 (G3m marker))
- ALDH6A1 (aldehyde dehydrogenase 6 family member A1)
- IGHG4 (immunoglobulin heavy constant gamma 4 (G4m marker))
- SERPINB5 (serpin family B member 5)
- FGG (fibrinogen gamma chain)
- TF (transferrin)
- APOA1 (apolipoprotein A1)
- IGHG1 (immunoglobulin heavy constant gamma 1 (G1m marker))
- FGA (fibrinogen alpha chain)
- SERPINA1 (serpin family A member 1)
- FGB (fibrinogen beta chain)
- ALDH1A2 (aldehyde dehydrogenase 1 family member A2)
